NKIRAS1
Homo sapiens, miEAA, NPInter mature

microRNAs (53):
hsa-miR-106a-3p, hsa-miR-106b-3p, hsa-miR-125a-3p, hsa-miR-1267, hsa-miR-142-3p, hsa-miR-155-3p, hsa-miR-17-3p, hsa-miR-181c-3p, hsa-miR-190a-5p, hsa-miR-190b-5p, hsa-miR-205-3p, hsa-miR-20a-3p, hsa-miR-20b-3p, hsa-miR-21-3p, hsa-miR-26b-3p, hsa-miR-302c-3p, hsa-miR-302f, hsa-miR-3074-3p, hsa-miR-30a-3p, hsa-miR-30d-3p, hsa-miR-30e-3p, hsa-miR-3121-3p, hsa-miR-3180-3p, hsa-miR-335-3p, hsa-miR-340-3p,
hsa-miR-34b-3p, hsa-miR-34c-3p, hsa-miR-380-3p, hsa-miR-384, hsa-miR-4264, hsa-miR-4269, hsa-miR-4273, hsa-miR-497-3p, hsa-miR-513a-3p, hsa-miR-519a-3p, hsa-miR-519b-3p, hsa-miR-519c-3p, hsa-miR-519d-3p, hsa-miR-520a-3p, hsa-miR-520b-3p, hsa-miR-520c-3p, hsa-miR-520e-3p, hsa-miR-526b-3p, hsa-miR-548m, hsa-miR-552-3p, hsa-miR-562, hsa-miR-580-3p, hsa-miR-590-3p, hsa-miR-617, hsa-miR-653-5p,
hsa-miR-656-3p, hsa-miR-889-3p, hsa-miR-93-3p
